ZNF521 (zinc finger protein 521)
Homo sapiens, ChEA3 tissue library, retina

Content: genes co-expressed with the factor in samples of this tissue

Co-expressed genes (300):
CDH20 ASXL3 ABAT CELF5 ELAVL3 TMEM35A ADAMTS18 ZNF423 ZCCHC12 PIP4K2B CBLN2 CD200 SEZ6L GABBR1 NOVA2 PAK5 ATL1 GNG2 SHISA7 SEPTIN3 MAPT SEMA6A MAP6 RTN1 DRP2
ARK2C KCNQ2 MAGEE2 VSTM2B JPH4 RNF112 CADM3 NLGN3 CRABP1 REEP1 RIMS3 NCAN IGLON5 INPP5F PTPRO DACH2 FXYD6 ZDHHC8BP TMEM121B ASTN1 LRRN3 DNAAF9 SBK1 PKIA ZSWIM5
CELF4 SEPTIN6 ZNF532 KIF5C KLHL14 CRMP1 CACNG4 ZKSCAN2 CNTNAP4 DSCAM GPR173 INA ULK2 SETBP1 PCDH19 NEXMIF DNMT3B PAK3 TBX2 ZNF528 GDPD2 PJA1 CASTOR3P FAM131B MYT1
CTNND2 MLLT11 TCEAL7 C14orf132 MTMR4 RND2 ATAT1 PEG3 GLRA2 CUX2 CDK5R1 HMGN2P15 ZNF711 GDAP1L1 ZNF135 TMTC2 NSG1 ATP9A BARHL2 PARP6 CACNG5 STMN4 TUBA1A BMERB1 NALF2
GPRASP3 TMSB15A FYN GABBR2 MPO PRRT2 PSD2 POU4F1 SHD GRIA2 JAKMIP2 PLEKHA6 PTCH1 KCTD15 ZNF821 LUC7L YPEL1 POU2F2 NES CDH7 FSTL4 CECR2 SOX2 PREX1 ADARB1
NUDT11 SCN2A KIAA0408 STMN2 MUM1 MATCAP1 NLGN4X SLC7A3 TMEM178A DPYSL5 ARMCX4 RALGPS1 POGZ CTD-3018O17.5 SMIM18 MEX3A SAMD14 SCRT2 GTF2IP4 PCYT1B NXF4 MAPK10 MSI2 PLCH1 TAGLN3
OLIG2 PAX6 MAPRE2 FNDC5 DCLK1 NSG2 ZIK1 NXF2B FGFBP3 VANGL2 ZNF776 ZIC3 XPR1 DLG3 KIDINS220 GTF2IP1 C3orf70 NNAT PTPRD SMARCE1 RNF144A LYSMD4 DIPK1C ARHGAP33 RHBDL3
TEKT1 NCAM1 TRH USP43 ZNF512 FGF9 RIT2 PNMA3 CD24 RBM4B OLFM1 TOX3 BCL9 WSB1 VSX2 SNN SYT13 STMN1 TRO DTX4 ATCAY TRIM67 MSTN FXYD7 NOVA1
ONECUT2 MEIS3 TOX RP5-981L23.2 HUNK SLC4A8 MSL1 SSBP3 DPY19L3 CNR1 SRGAP3 RAX TEX14BP ISL1 ZNF641 CPNE4 SCUBE3 ZNF154 CHRNB3 SOX3 GABRA3 IRX2 ISLR2 MAGOH2P ARHGEF7
RRN3P1 TMTC4 EPM2AIP1 SUGP2 ADAM11 SYT11 DCX ACTL6B FBN3 TFAP2B ZNF662 RBFOX1 CTB-167G5.7 VASH2 LGI4 GRIA1 RAB11FIP4 NKAIN1 EBF3 UNC13A LUC7L3 MAGED4B MBTD1 GABPB1 MAPK8
GDI1 SOBP NCBP3 TMOD2 CERK TP53I11 EOMES MCF2L CELF2 DCLK2 RNF146 RBFOX2 NWD2 ZNF606 KCNAB3 SORCS2 PDE4B LRFN5 FAM219B CBFA2T2 MARCKSL1 SMPD3 CACNA2D2 ZNF397 RBM5
DNAJB5 CENPVL1 RP11-141O19.1 GREB1L DACH1 PCDH11X LGALS8 PAIP2 ARGLU1 KLHDC8A LSM11 LSAMP ADD2 RP11-182J1.14 TAC1 PLPPR1 RPAIN ZNF559 MGAT3 CASC3 RAB6B TCP11X2 WDR48 PHC1 KMT5B
